Organism: Mus musculus
Source: Alliance of Genome Resources disease annotations
Evidence codes: IEA electronic annotation; TAS traceable author statement

Associated genes (3):
- Acvr1 (activin A receptor, type 1): implicated via orthology, IEA based on sax (Dme)
- Acvrl1 (activin A receptor, type II-like 1): implicated via orthology, IEA based on sax (Dme)
- Mfsd8 (major facilitator superfamily domain containing 8): implicated, TAS (Mfsd8<tm1a(EUCOMM)Hmgu>) PMID:24423645 | implicated via orthology, IEA based on Cln7 (Dme), MFSD8 (Hsa)

Disease: neuronal ceroid lipofuscinosis 7
A neuronal ceroid lipofuscinosis that is characterized by late-infantile onset of symptoms (seizures or motor impairment followed by mental regression, myoclonus, speech impairment, loss of vision, and personality disorders) and has material basis in homozygous or compound heterozygous mutation in the MFSD8 gene on chromosome 4q28.
Identifier: DOID:0110722
Synonyms: CLN7
Parent terms: is a autosomal recessive disease; is a neuronal ceroid lipofuscinosis
